Rippkaea orientalis PCC 8801: curated Gene Ontology annotations
Source: UniProt-GOA
Evidence codes: ISS sequence or structural similarity

glycerol kinase activity (molecular function, GO:0004370)
- glpK (Glycerol kinase): enables, ISS

glycerol metabolic process (biological process, GO:0006071)
- glpK: involved in, ISS
